Gene list: TOTAL CHOLESTEROL CHANGE IN RESPONSE TO FENOFIBRATE IN STATIN-TREATED T2D
Species: Homo sapiens
Database: Enrichr library GWAS Catalog 2025
Set type: genes mapped to variants associated with a trait
Resource: https://www.ebi.ac.uk/gwas

Genes (17):
- SCGN (secretagogin, EF-hand calcium binding protein)
- NRXN1 (neurexin 1)
- CLN8 (CLN8 transmembrane ER and ERGIC protein)
- NLGN1 (neuroligin 1)
- FBXL7 (F-box and leucine rich repeat protein 7)
- MRPL12 (mitochondrial ribosomal protein L12)
- ZNF775 (zinc finger protein 775)
- BICC1 (BicC family RNA binding protein 1)
- RBM19 (RNA binding motif protein 19)
- DARS1 (aspartyl-tRNA synthetase 1)
- ST6GALNAC3 (ST6 N-acetylgalactosaminide alpha-2,6-sialyltransferase 3)
- PEX5L (peroxisomal biogenesis factor 5 like)
- FGF14 (fibroblast growth factor 14)
- PRRX1 (paired related homeobox 1)
- MCM6 (minichromosome maintenance complex component 6)
- PBX4 (PBX homeobox 4)
- TRIOBP (TRIO and F-actin binding protein)
